PPTN-NC
Homo sapiens, Probes & Drugs

Targets (8):
- DRD5 (dopamine receptor D5): biochemical pActivity 5.54
- SIGMAR1 (sigma receptor chaperone 1): biochemical pActivity 5.93
- ADRA1B (adrenoceptor alpha 1B): biochemical pActivity 5.44
- ADRB3 (adrenoceptor beta 3): biochemical pActivity 5.49
- ADRA2B (adrenoceptor alpha 2B): biochemical pActivity 5.74
- DRD1 (dopamine receptor D1): biochemical pActivity 5.67
- TMEM97 (transmembrane protein 97): biochemical pActivity 5.77
- P2RY14 (purinergic receptor P2Y14): biochemical pActivity 5.36; cellular pActivity 5.07
